# npBAF complex

Organism: Caenorhabditis elegans
Source: Gene Ontology annotations
Aspect: cellular component
Evidence codes: IBA biological aspect of ancestor; IEA electronic annotation

A SWI/SNF-type complex that is found in neural stem or progenitor cells, and in human contains actin and proteins encoded by the ARID1A/BAF250A or ARID1B/BAF250B, SMARCD1/BAF60A, SMARCD3/BAF60C, SMARCA2/BRM/BAF190B, SMARCA4/BRG1/BAF190A, SMARCB1/BAF47, SMARCC1/BAF155, SMARCE1/BAF57, SMARCC2/BAF170, PHF10/BAF45A, ACTL6A/BAF53A genes. The npBAF complex is essential for the self-renewal/proliferative capacity of the multipotent neural stem cells.

Genes annotated directly (2):
- phf-10 (PHD finger protein 10;PHD-type domain-containing protein): part of, IEA
- snfc-5 (SWI/SNF Subunit INI1 DNA binding domain-containing protein): part of, IBA

Identifier: GO:0071564
Parent terms: is a SWI/SNF superfamily-type complex
